Disease: Nerve Sheath Neoplasms
Species: Rattus norvegicus
Database: Rat Genome Database disease ontology annotations
Description: Neoplasms which arise from nerve sheaths formed by SCHWANN CELLS in the PERIPHERAL NERVOUS SYSTEM or by OLIGODENDROCYTES in the CENTRAL NERVOUS SYSTEM. Malignant peripheral nerve sheath tumors, NEUROFIBROMA, and NEURILEMMOMA are relatively common tumors in this category.
Identifier: DOID:9004217
Synonyms: nerve sheath neoplasm; nerve sheath tumor; nerve sheath tumors; peripheral nerve sheath neoplasm; peripheral nerve sheath tumors; tumors of the nerve sheath
Parent terms: is a peripheral nervous system neoplasm; is a Nerve Tissue Neoplasms
Child terms with annotated genes: neuroma (33); peripheral nerve sheath neoplasm (34)
Evidence codes: ISO sequence orthology

Genes annotated directly (9):
- Hgf (hepatocyte growth factor): ISO PMID:9308731
- Pten (phosphatase and tensin homolog): disease progression, ISO PMID:22700876
- Nf1 (neurofibromin 1): ISO from CTD PMID:20176786
- Tp53 (tumor protein p53): ISO from CTD PMID:20176786
- Eed (embryonic ectoderm development): ISO from CTD PMID:25240281
- Foxr2 (forkhead box R2): ISO from CTD PMID:23685747
- Cdkn2a (cyclin-dependent kinase inhibitor 2A): ISO from CTD PMID:25240281
- Met (MET proto-oncogene, receptor tyrosine kinase): disease progression, ISO PMID:9308731
- Suz12 (SUZ12 polycomb repressive complex 2 subunit): ISO from CTD PMID:25240281

Further genes annotated to more specific terms (47):
Arid1b Artn Atad5 Axl Bdnf Bglap Brip1 Brpf1 Cav1 Cbl Cdkn1a Ctnnb1 Cyp2e1 Dcaf8 Ercc2 Ext1 Fgfr1 Gabbr1 Gdnf Igf1 Igfbp3 Kdm4b Kdm6b Kdr Kit
Lrsam1 Lztr1 Map2k2 Mxi1 Nf2 Notch1 Nras Pecam1 Pot1 Ptpn11 Rnf135 Rora Serpine1 Six1 Slc19a3 Smarcb1 Smarce1 Snca Spred1 Tlk2 Vegfa Wt1
